chemokine (C-X-C motif) ligand 12 signaling pathway
Homo sapiens, Gene Ontology annotations

The series of molecular signals initiated by the binding of the chemokine CXCL12 to its receptor on the surface of a target cell, and ending with the regulation of a downstream cellular process, e.g. transcription.

Identifier: GO:0038146
Synonyms: CXCL12 signaling pathway; SDF1 signaling pathway; stromal cell-derived factor-1 signaling pathway
Parent terms: is a chemokine-mediated signaling pathway
Child terms with annotated genes: CXCL12-activated CXCR4 signaling pathway (5)
Aspect: biological process
Evidence codes: IEA electronic annotation; IMP mutant phenotype

Genes annotated directly (3):
- CXCL12 (C-X-C motif chemokine ligand 12): involved in, IMP (occurs in T cell; part of cellular response to chemokine; part of positive regulation of T cell chemotaxis) PMID:27400149
- OXSR1 (oxidative stress responsive kinase 1): involved in, IMP (occurs in T cell; part of cellular response to chemokine; part of positive regulation of T cell chemotaxis) PMID:27400149; IEA
- STK39 (serine/threonine kinase 39): involved in, IMP (occurs in T cell; part of cellular response to chemokine; part of positive regulation of T cell chemotaxis) PMID:27400149; IEA

Further genes annotated to more specific terms (4):
- CXCR4 (C-X-C motif chemokine receptor 4)
- ENTREP1 (endosomal transmembrane epsin interactor 1)
- TREM2 (triggering receptor expressed on myeloid cells 2)
- WBP1L (WW domain binding protein 1 like)
